# phosphatase activity

Organism: Nakaseomyces glabratus CBS 138
Source: Gene Ontology annotations
Aspect: molecular function
Evidence codes: IDA direct assay; IEA electronic annotation

Catalysis of the hydrolysis of a phosphoric monoester, releasing a phosphate.

Genes annotated directly (3):
- PMU1 (PMU1): enables, IDA PMID:20739710
- PMU2 (phosphoglycerate mutase family protein): enables, IDA PMID:20739710
- PMU3 (phosphoglycerate mutase family protein): enables, IDA PMID:20739710

Genes annotated directly: enables, IEA (16):
CAGL0C05269g, CAGL0D05610g, CAGL0K02035g, CAGL0D03234g, CAGL0M06765g, CAGL0J02134g, CAGL0I04048g, PHO8, CAGL0K00297g, CAGL0K02959g, CAGL0D02464g, CAGL0G04719g, CAGL0F03223g, CAGL0H03641g, INP53, FBP1

Further genes annotated to more specific terms (21):
CAGL0A04301g CAGL0C01507g CAGL0C01925g CAGL0C04499g CAGL0C05423g CAGL0D01320g CAGL0F05973g CAGL0F06809g CAGL0H04389g CAGL0I09064g CAGL0J03256g CAGL0K00935g CAGL0K01331g CAGL0L04180g CAGL0L04422g CAGL0M02959g CNA1 MET22 PPH21 SER2 UTR4

Identifier: GO:0016791
Synonyms: phosphoric monoester hydrolase activity
Parent terms: is a phosphoric ester hydrolase activity
Child terms with annotated genes: polynucleotide 5'-phosphatase activity (1); phosphoprotein phosphatase activity (16); phosphatidylglycerophosphatase activity (1); carbohydrate phosphatase activity (1); L-phosphoserine phosphatase activity (1); acireductone synthase activity (1); inositol phosphate phosphatase activity (3); phosphatidylinositol phosphate phosphatase activity (2)
